Organism: Bos taurus
Source: Gene Ontology annotations
Aspect: molecular function
Evidence codes: IBA biological aspect of ancestor; IEA electronic annotation; ISS sequence or structural similarity

Genes annotated directly (2):
- MIF (macrophage migration inhibitory factor): enables, IEA; ISS; IBA
- DDT: enables, IBA

GO term: phenylpyruvate tautomerase activity
Catalysis of the reaction: keto-phenylpyruvate = enol-phenylpyruvate.
Identifier: GO:0050178
Synonyms: phenylpyruvate keto--enol tautomerase activity; phenylpyruvate keto-enol-isomerase activity; phenylpyruvic keto--enol isomerase activity
Parent terms: is a intramolecular oxidoreductase activity, interconverting keto- and enol-groups
